# creatine biosynthetic process

Organism: Rattus norvegicus
Source: Gene Ontology annotations
Aspect: biological process
Evidence codes: IBA biological aspect of ancestor; IDA direct assay; IEA electronic annotation; ISO sequence orthology; TAS traceable author statement

The chemical reactions and pathways resulting in the formation of creatine, N-[amino(imino)methyl]-N-methylglycine. Creatine is formed by a process beginning with amidino group transfer from L-arginine to glycine to form guanidinoacetate, followed by methyl group transfer from S-adenosyl-L-methionine to guanidinoacetate; it is then is phosphorylated to form a pool that stores high energy phosphate for the replenishment of ATP during periods of high, or fluctuating energy demand. In animals, most creatine is transported to and used in muscle.

Genes annotated directly (2):
- Gamt (guanidinoacetate N-methyltransferase): acts upstream of or within, ISO | involved in, TAS PMID:12079381; IDA PMID:15533043; IBA; IEA; 1 more
- Gatm (glycine amidinotransferase): acts upstream of or within, ISO | involved in, IBA; IEA

Identifier: GO:0006601
Synonyms: creatine anabolism; creatine biosynthesis; creatine formation; creatine synthesis
Parent terms: is a creatine metabolic process; is a modified amino acid biosynthetic process; is a monocarboxylic acid biosynthetic process
